Organism: Caenorhabditis elegans
Source: Gene Ontology annotations
Aspect: biological process
Evidence codes: IMP mutant phenotype

Genes annotated directly (1):
- grdn-1 (Girdin homolog): involved in, IMP PMID:33460640

GO term: ciliary basal body organization
A process that is carried out at the cellular level which results in the assembly, arrangement of constituent parts, or disassembly of a ciliary basal body, a short cylindrical array of microtubules and associated proteins found at the base of a eukaryotic cilium (also called flagellum).
Identifier: GO:0032053
Parent terms: is a microtubule organizing center organization; is a cilium organization
